N-acylsphingosine amidohydrolase activity
Sus scrofa, Gene Ontology annotations

Catalysis of the reaction: an N-acylsphing-4-enine + H2O = a fatty acid + sphing-4-enine.

Identifier: GO:0017040
Parent terms: is a hydrolase activity, acting on carbon-nitrogen (but not peptide) bonds, in linear amides
Aspect: molecular function
Evidence codes: IBA biological aspect of ancestor; IEA electronic annotation

Genes annotated directly (3):
- ACER2 (alkaline ceramidase 2): enables, IEA; IBA
- ACER1 (alkaline ceramidase 1): enables, IEA; IBA
- ASAH1 (N-acylsphingosine amidohydrolase 1): enables, IEA; IBA

Genes annotated directly: enables, IEA (4):
- A0A8W4FF48
- ASAH2 (N-acylsphingosine amidohydrolase 2)
- ACER3 (alkaline ceramidase 3)
- NAAA (N-acylethanolamine acid amidase)
